Organism: Mus musculus
Source: MSigDB 2026.2.Mm, GO biological process

Members (9):
- Ift80 (intraflagellar transport 80)
- Gusb (glucuronidase, beta)
- Bgn (biglycan)
- Epyc (epiphycan)
- Pbxip1 (pre B cell leukemia transcription factor interacting protein 1)
- Ogn (osteoglycin)
- Dspp (dentin sialophosphoprotein)
- Enpp1 (ectonucleotide pyrophosphatase/phosphodiesterase 1)
- Optc (opticin)

Gene set: GOBP_ARTICULAR_CARTILAGE_DEVELOPMENT
articular cartilage development
Exact source: GO:0061975
